Disease: hypomyelinating leukodystrophy 25
Species: Danio rerio
Database: Alliance of Genome Resources disease annotations
Description: A hypomyelinating leukodystrophy characterized by horizontal nystagmus, hypotonia, and global developmental delay apparent soon after birth or in infancy. that has material basis in heterozygous mutation in the TMEM163 gene on chromosome 2q21.
Identifier: DOID:0070401
Synonyms: HLD25
Parent terms: is a autosomal dominant disease; is a hypomyelinating leukodystrophy
Evidence codes: IEA electronic annotation

Associated genes (2):
- tmem163a (transmembrane protein 163a): implicated via orthology, IEA based on TMEM163 (Hsa)
- tmem163b (transmembrane protein 163b): implicated via orthology, IEA based on TMEM163 (Hsa)
